# Exhausted T(Tex) cell, Liver, Hepatocellular Cancer

Organism: Homo sapiens
Source: CellMarker 2.0
Tissue: Liver
Condition: Hepatocellular Cancer

Marker genes (5):
- CD276 (CD276 molecule): experiment (PMID 32710922)
- CD8A (CD8 subunit alpha): experiment (PMID 32710922)
- LAG3 (lymphocyte activating 3): experiment (PMID 32710922)
- PDCD1LG2 (programmed cell death 1 ligand 2): experiment (PMID 32710922)
- TIGIT (T cell immunoreceptor with Ig and ITIM domains): experiment (PMID 32710922)

Cell Ontology: CL:0011025
Papers: Association of inflammatory biomarkers with clinical outcomes in nivolumab-treated patients with advanced hepatocellular carcinoma. Journal of hepatology 2020 (PMID 32710922)
